Hypertrophy
Homo sapiens, miEAA, HMDD precursor

microRNAs (33):
hsa-let-7f-1, hsa-let-7e, hsa-mir-1-1, hsa-mir-200a, hsa-let-7g, hsa-mir-21, hsa-mir-1-2, hsa-let-7a-3, hsa-let-7b, hsa-mir-208a, hsa-mir-26a-2, hsa-mir-19a, hsa-mir-135b, hsa-let-7f-2, hsa-mir-133b, hsa-mir-23a, hsa-mir-26b, hsa-let-7i, hsa-mir-133a-2, hsa-let-7d, hsa-mir-98, hsa-mir-142, hsa-mir-150, hsa-mir-31, hsa-mir-206,
hsa-mir-133a-1, hsa-let-7a-1, hsa-mir-223, hsa-let-7a-2, hsa-mir-155, hsa-mir-26a-1, hsa-let-7c, hsa-mir-221
